uracil binding
Xenopus tropicalis, Gene Ontology annotations

Binding to uracil.

Identifier: GO:0002058
Parent terms: is a pyrimidine nucleobase binding
Aspect: molecular function
Evidence codes: IBA biological aspect of ancestor

Genes annotated directly (1):
- dpyd (dihydropyrimidine dehydrogenase): enables, IBA
